Organism: Candida parapsilosis CDC317
Source: Gene Ontology annotations
Aspect: molecular function
Evidence codes: IEA electronic annotation

Genes annotated directly (1):
- CPAR2_300170 (ribulose-phosphate 3-epimerase): enables, IEA

GO term: racemase and epimerase activity, acting on carbohydrates and derivatives
Catalysis of a reaction that alters the configuration of one or more chiral centers in a carbohydrate molecule.
Identifier: GO:0016857
Parent terms: is a racemase and epimerase activity
